Gene list: INPP5K
Species: Homo sapiens
Database: Enrichr library BioPlex 2017
Set type: proteins that physically interact with the named protein or belong to its complex
Resource: http://bioplex.hms.harvard.edu/

Genes (13):
UBB, PROSER2, GART, AAMP, USP47, PES1, NECTIN3, MAD2L1BP, KATNA1, RFX1, FSAF1, NTAQ1, ABHD10
